Organism: Homo sapiens
Source: miEAA, miRTarBase mature

microRNAs (85):
hsa-miR-302c-3p hsa-miR-520f-5p hsa-miR-17-5p hsa-miR-520f-3p hsa-miR-526b-3p hsa-miR-6825-5p hsa-miR-302a-3p hsa-miR-6797-5p hsa-miR-6794-5p hsa-miR-520a-3p hsa-miR-6130 hsa-miR-29b-2-5p hsa-miR-519d-3p hsa-miR-106b-5p hsa-miR-211-5p hsa-miR-6769b-3p hsa-miR-372-3p hsa-miR-520d-3p hsa-miR-642b-5p hsa-miR-3692-3p hsa-miR-330-5p hsa-miR-1206 hsa-miR-548l hsa-miR-6070 hsa-miR-5006-3p
hsa-miR-20b-5p hsa-miR-6133 hsa-miR-6873-3p hsa-miR-4756-5p hsa-miR-6891-5p hsa-miR-204-5p hsa-miR-520b-3p hsa-miR-3157-5p hsa-miR-6752-3p hsa-miR-4453 hsa-miR-4510 hsa-miR-302b-3p hsa-miR-205-3p hsa-miR-4691-3p hsa-miR-20a-5p hsa-miR-4722-3p hsa-miR-373-3p hsa-miR-6818-5p hsa-miR-765 hsa-miR-6800-3p hsa-miR-6129 hsa-miR-6856-5p hsa-miR-1321 hsa-miR-4723-5p hsa-miR-7106-5p
hsa-miR-6758-5p hsa-miR-1249-5p hsa-miR-302e hsa-miR-6727-3p hsa-miR-5698 hsa-miR-141-5p hsa-miR-7110-3p hsa-miR-520e-3p hsa-miR-5088-3p hsa-miR-7111-5p hsa-miR-4739 hsa-miR-4716-3p hsa-miR-4723-3p hsa-miR-4779 hsa-miR-6870-5p hsa-miR-636 hsa-miR-23b-3p hsa-miR-520c-3p hsa-miR-326 hsa-miR-6127 hsa-miR-106a-5p hsa-miR-4538 hsa-miR-93-5p hsa-miR-302d-3p hsa-miR-873-5p
hsa-miR-623 hsa-miR-671-3p hsa-miR-6853-3p hsa-miR-3183 hsa-miR-4755-5p hsa-miR-3173-3p hsa-miR-766-5p hsa-miR-6817-3p hsa-miR-1306-5p hsa-miR-567

microRNA set: SORCS2
